GO term: neural retina development
Species: Rattus norvegicus
Database: Gene Ontology annotations
Description: The progression of the neural retina over time from its initial formation to the mature structure. The neural retina is the part of the retina that contains neurons and photoreceptor cells.
Identifier: GO:0003407
Parent terms: is a animal gross anatomical part developmental process; part of retina development in camera-type eye
Child terms with annotated genes: retina layer formation (26); amacrine cell differentiation (6); retinal bipolar neuron differentiation (17); camera-type eye photoreceptor cell differentiation (42)
Aspect: biological process
Evidence codes: IDA direct assay; IEA electronic annotation; IEP expression pattern; ISO sequence orthology; ISS sequence or structural similarity

Genes annotated directly (23):
- Atoh7 (atonal bHLH transcription factor 7): acts upstream of or within, ISO | involved in, IEA
- Atp2b1 (ATPase plasma membrane Ca2+ transporting 1): involved in, IEP PMID:16079002; IEA
- Atp2b2 (ATPase plasma membrane Ca2+ transporting 2): involved in, IEP PMID:16079002; IEA
- Atp2b3 (ATPase plasma membrane Ca2+ transporting 3): involved in, IEP PMID:16079002; IEA
- Atp2b4 (ATPase plasma membrane Ca2+ transporting 4): involved in, IEP PMID:16079002; IEA
- Bhlhe22 (basic helix-loop-helix family, member e22): involved in, IEA
- Bhlhe23 (basic helix-loop-helix family, member e23): involved in, IEA
- Casp2 (caspase 2): involved in, IEP PMID:9809666
- Crb2 (crumbs cell polarity complex component 2): involved in, IEA
- Fos (Fos proto-oncogene, AP-1 transcription factor subunit): involved in, IEP PMID:20589906
- Gpm6a (glycoprotein m6a): involved in, ISS; IEA; ISO
- Ndp (norrin cystine knot growth factor NDP): acts upstream of or within, ISO
- Optn (optineurin): involved in, IEP PMID:17687037
- Per1 (period circadian regulator 1): involved in, IEP PMID:20589906
- Per2 (period circadian regulator 2): involved in, IEP PMID:20589906
- Prcd (photoreceptor disc component): acts upstream of or within, ISO
- Psen1 (presenilin 1): involved in, IEP PMID:12401445
- Rab11fip4 (RAB11 family interacting protein 4): acts upstream of or within, ISO
- Rpe65 (retinoid isomerohydrolase RPE65): involved in, IDA PMID:2631392
- Slc17a6 (solute carrier family 17 member 6): involved in, IEP PMID:18482716
- Slc17a7 (solute carrier family 17 member 7): involved in, IEP PMID:18482716
- Slc17a8 (solute carrier family 17 member 8): involved in, IEP PMID:18482716
- Smarcd3 (SWI/SNF related BAF chromatin remodeling complex subunit D3): involved in, IEA; ISO

Genes annotated directly: involved in, ISO (4):
Actl6a, Bsg, Smarca4, Tgfb2

Further genes annotated to more specific terms (70):
Ahi1, Alms1, Arl6, Atp8a2, Bbs10, Bbs4, Cabp4, Calb1, Casz1, Ccdc66, Cfh, Cnga3, Crb1, Dio3, Dscam, Fat3, Fjx1, Foxn4, Gnat1, Gnat2, Hcn1, Hipk1, Hipk2, Ihh, Ikzf1,
Irx5, Irx6, Large1, Lhx1, Megf11, Mir124-1, Mir124-2, Mir124-3, Mir145, Mir182, Mir183, Mir96, Naglu, Neurod1, Neurod4, Nrl, Ntrk2, Pde6c, Prdm1, Prom1, Ptf1a, Ptn, Ptprm, Rdh13, Rho,
Rom1, Rorb, Rp1, Rs1, Samd11, Samd7, Sdk2, Slc1a1, Slc4a7, Sox8, Sox9, Tfap2a, Tfap2b, Thy1, Trpm1, Tspan12, Ttc8, Vsx1, Vsx2, Zhx2
